Disease: autoimmune disease
Species: Homo sapiens
Database: Alliance of Genome Resources disease annotations
Description: An immune system disease that is an overactive immune response of the body against substances and tissues normally present in the body resulting from an abnormal functioning of the immune system that results in the production of antibodies or T cell directed against the host tissues.
Identifier: DOID:417
Synonyms: autoimmune diseases; autoimmune hypersensitivity disease; hypersensitivity reaction type II disease
Parent terms: is a immune system disease
Child terms with annotated genes: autoimmune disease of endocrine system (237); autoimmune disease of exocrine system (57); autoimmune disease of gastrointestinal tract (155); autoimmune disease of musculoskeletal system (531); autoimmune disease of urogenital tract (48); autoimmune disease of blood (34); autoimmune disease of cardiovascular system (99); immunodeficiency 85 (1); immunodeficiency 87 (1); immunodeficiency 89 (1); infantile onset multisystem autoimmune disease (5); X-linked immunodeficiency with magnesium defect, Epstein-Barr virus infection, and neoplasia (1); IgG4-related disease (2); VEXAS syndrome (1); autoimmune interstitial lung, joint, and kidney disease (2); PFAPA syndrome (1); CINCA syndrome (1); immune dysregulation-polyendocrinopathy-enteropathy-X-linked syndrome (2); membranous glomerulonephritis (26); Addison's disease (5); IgA glomerulonephritis (52); autoimmune disease of the nervous system (203); autoimmune lymphoproliferative syndrome (7); Anti-Neutrophil Cytoplasmic Antibody-Associated Vasculitis (15)
Further genes annotated only to more specific terms: 841
Evidence codes: IAGP association of genotype and phenotype; IDA direct assay; IEA electronic annotation; IEP expression pattern; IMP mutant phenotype

Associated genes (41):
- AHNAK (AHNAK nucleoprotein): implicated via orthology, IEA based on Ahnak (Rno)
- B2M (beta-2-microglobulin): marker, IEP PMID:17214095
- C9orf72 (C9orf72-SMCR8 complex subunit): implicated via orthology, IEA based on C9orf72 (Mmu)
- CASP8 (caspase 8): marker, IEP PMID:17880769
- CCL2 (C-C motif chemokine ligand 2): marker via orthology, IEA based on Ccl2 (Rno)
- CCL4 (C-C motif chemokine ligand 4): marker, IEP PMID:21169727
- CD163 (CD163 molecule): marker, IEP PMID:27094919
- CD200 (CD200 molecule): implicated via orthology, IEA based on Cd200 (Mmu)
- CENPA (centromere protein A): implicated, IDA PMID:10759786
- CSF3 (colony stimulating factor 3): marker, IEP PMID:23087180
- CTLA4 (cytotoxic T-lymphocyte associated protein 4): implicated, IMP PMID:11481266; IAGP PMID:19815671
- CX3CL1 (C-X3-C motif chemokine ligand 1): marker via orthology, IEA based on Cx3cl1 (Rno) | marker, IEP PMID:19327232
- CX3CR1 (C-X3-C motif chemokine receptor 1): marker, IEP PMID:19327232 | marker via orthology, IEA based on Cx3cr1 (Rno)
- DLL4 (delta like canonical Notch ligand 4): marker via orthology, IEA based on Dll4 (Rno)
- F3 (coagulation factor III, tissue factor): marker, IEP PMID:23873874
- FAS (Fas cell surface death receptor): marker, IEP PMID:12148596
- GPR132 (G protein-coupled receptor 132): implicated via orthology, IEA based on Gpr132 (Mmu)
- HLA-B (major histocompatibility complex, class I, B): implicated, IDA PMID:15681796; IDA PMID:9232451
- HLA-DQA1 (major histocompatibility complex, class II, DQ alpha 1): implicated, IAGP PMID:21744463
- HLA-DQB1 (major histocompatibility complex, class II, DQ beta 1): implicated, IAGP PMID:21744463; IAGP PMID:19210322
- HLA-DRB1 (major histocompatibility complex, class II, DR beta 1): implicated, IAGP PMID:21744463; IAGP PMID:16005081
- IDH1 (isocitrate dehydrogenase (NADP(+)) 1): implicated, IAGP PMID:31121195
- IL10 (interleukin 10): marker via orthology, IEA based on Il10 (Rno)
- IL17A (interleukin 17A): marker via orthology, IEA based on Il17a (Rno)
- IL1RN (interleukin 1 receptor antagonist): implicated, IDA PMID:16009838
- ITGAM (integrin subunit alpha M): marker, IEP PMID:18846416
- KIR3DS1 (killer cell immunoglobulin like receptor, three Ig domains and short cytoplasmic tail 1): implicated, IAGP PMID:16508981
- LTF (lactotransferrin): marker, IEP PMID:23201854
- MMP1 (matrix metallopeptidase 1): marker via orthology, IEA based on Mmp1 (Rno)
- MMP2 (matrix metallopeptidase 2): marker, IEP PMID:17898039
- MMP9 (matrix metallopeptidase 9): marker, IEP PMID:17898039
- MPO (myeloperoxidase): marker, IEP PMID:23085883
- NOD2 (nucleotide binding oligomerization domain containing 2): implicated, IAGP PMID:20646002
- NOTCH1 (notch receptor 1): marker via orthology, IEA based on Notch1 (Rno)
- PARP1 (poly(ADP-ribose) polymerase 1): implicated, IAGP PMID:16026592
- PTPN22 (protein tyrosine phosphatase non-receptor type 22): implicated, IAGP PMID:22880107
- RPE65 (retinoid isomerohydrolase RPE65): implicated, IDA PMID:16109648
- SELL (selectin L): marker via orthology, IEA based on Sell (Rno)
- TNF (tumor necrosis factor): marker, IEP PMID:19690440
- TNFRSF1A (TNF receptor superfamily member 1A): marker, IEP PMID:19690440
- TNFRSF1B (TNF receptor superfamily member 1B): marker, IEP PMID:19690440

Associated genes: implicated, IAGP (4):
- SIAE (sialic acid acetylesterase)
- ITCH (itchy E3 ubiquitin protein ligase)
- RAG1 (recombination activating 1)
- PLCG1 (phospholipase C gamma 1)
